normal growth on tacrolimus during salt stress
Schizosaccharomyces pombe, PomBase single-locus phenotype annotations

A phenotype in which vegetative cell population growth is normal (i.e. indistinguishable from wild type) in a medium containing tacrolimus, when the cell is subject to salt stress.

Identifier: FYPO:0001471
Synonyms: normal cell population growth in presence of tacrolimus during salt stress; normal cell population growth on FK506 during salt stress; normal cell population growth on tacrolimus during salt stress; normal vegetative cell population growth on tacrolimus during salt stress
Parent terms: is a normal growth during cellular response to salt stress; is a normal growth on tacrolimus

Genes whose perturbation gives this phenotype (1):
- sty1 (mitogen-activated protein kinase Sty1): sty1delta (deletion, cell growth assay) PMID:17881729
